Organism: Homo sapiens
Source: Harmonizome dataset HMDB Metabolites of Enzymes
Set type: metabolite
Association: protein-metabolite associations by manual literature curation
Measurement: association by literature curation

Genes (34):
- APOA1 (apolipoprotein A1)
- APOA4 (apolipoprotein A4)
- APOA5 (apolipoprotein A5)
- APOB (apolipoprotein B)
- APOC3 (apolipoprotein C3)
- APOE (apolipoprotein E)
- CD36 (CD36 molecule (CD36 blood group))
- CEL (carboxyl ester lipase)
- CES1 (carboxylesterase 1)
- CETP (cholesteryl ester transfer protein)
- CPT1A (carnitine palmitoyltransferase 1A)
- CPT1B (carnitine palmitoyltransferase 1B)
- CPT2 (carnitine palmitoyltransferase 2)
- DGAT1 (diacylglycerol O-acyltransferase 1)
- DGAT2 (diacylglycerol O-acyltransferase 2)
- LIPA (lipase A, lysosomal acid type)
- LIPC (lipase C, hepatic type)
- LIPE (lipase E, hormone sensitive type)
- LIPF (lipase F, gastric type)
- LIPG (lipase G, endothelial type)
- LPL (lipoprotein lipase)
- MGLL (monoglyceride lipase)
- MOGAT1 (monoacylglycerol O-acyltransferase 1)
- MOGAT2 (monoacylglycerol O-acyltransferase 2)
- MOGAT3 (monoacylglycerol O-acyltransferase 3)
- MTTP (microsomal triglyceride transfer protein)
- P4HB (prolyl 4-hydroxylase subunit beta)
- PLB1 (phospholipase B1)
- PNLIP (pancreatic lipase)
- PNLIPRP1 (pancreatic lipase related protein 1)
- PNLIPRP2 (pancreatic lipase related protein 2 (gene/pseudogene))
- PNPLA3 (patatin like domain 3, 1-acylglycerol-3-phosphate O-acyltransferase)
- PNPLA4 (patatin like domain 4, phospholipase and triacylglycerol lipase)
- SLC27A1 (solute carrier family 27 member 1)

Set: TG(20:5(5Z,8Z,11Z,14Z,17Z)/22:5(7Z,10Z,13Z,16Z,19Z)/o-18:0)
Link: http://www.hmdb.ca/metabolites/HMDB55796
